Organism: Homo sapiens
Source: DisGeNET, all sources
Class: Disease or Syndrome

Score below 0.1, mostly text-mined (13):
- CAMKK2 (calcium/calmodulin dependent protein kinase kinase 2)
- AGRP (agouti related neuropeptide)
- CCR5 (C-C motif chemokine receptor 5)
- CX3CR1 (C-X3-C motif chemokine receptor 1)
- CXCR3 (C-X-C motif chemokine receptor 3)
- ITIH4 (inter-alpha-trypsin inhibitor heavy chain 4)
- OPRM1 (opioid receptor mu 1)
- P2RX4 (purinergic receptor P2X 4)
- TNF (tumor necrosis factor)
- CXCR4 (C-X-C motif chemokine receptor 4)
- ARTN (artemin)
- SERPINA13P (serpin family A member 13, pseudogene)
- CCR2 (C-C motif chemokine receptor 2)

Disease: Neuropathy due to human immunodeficiency virus
UMLS: C0343757
